Organism: Mus musculus
Source: miEAA, miRPathDB GO Cellular component mature

microRNAs (1):
mmu-miR-3964

microRNA set: transport vesicle
